Organism: Homo sapiens
Source: Harmonizome dataset DisGeNET Gene-Disease Associations
Set type: disease
Association: gene-disease associations curated from genetic association studies
Measurement: genetic association by data aggregation from genome-wide association and other genetic association studies

Genes (10):
WNT1 COL4A1 EMX2 SOX2 WDR62 EPG5 COL4A2 TUBB2B SIX3 SHH

Set: Schizencephaly
The presence of a cleft in the cerebral cortex unilaterally or bilaterally, usually located in the frontal area. (Human Phenotype Ontology, HP_0010636)
Link: https://www.disgenet.org/browser/0/1/0/C0266484
